Organism: Homo sapiens
Source: Harmonizome dataset GeneRIF Biological Term Annotations
Set type: biological term
Association: gene-biological term associations from literature-supported statements describing functions of genes
Measurement: association by literature curation

Genes (20):
PAX6, TLR8, IL12B, S100A9, LACRT, IL1B, IL10, LTF, HAMP, TREM1, TLR2, IL17A, S100A8, DEFB4A, GJB2, TLR9, TLR4, TPT1, IL6, TLR10

Gene list: keratitis
